Relations of Homo sapiens MARK1 in curated interaction databases, through Pathway Commons

MARK1 interacts with AGO1 (BioGRID) [PMID 36736316]; AGO2 (BioGRID) [PMID 36736316]; AGO3 (BioGRID) [PMID 36736316]; AGO4 (BioGRID) [PMID 36736316]; ALK (IntAct) [PMID 14968112]; APBA1 (BioGRID) [PMID 33961781]; APP (IntAct) [PMID 32814053]; BCAR1 (BioGRID) [PMID 33001583]; C11orf52 (BioGRID) [PMID 34079125]; CCDC102B (BioGRID) [PMID 24722188]; CDH19 (BioGRID) [PMID 28514442, 33961781]; CEP85L (BioGRID) [PMID 33961781]; CERT1 (IntAct/BioGRID) [PMID 28514442, 33961781]; CHMP4C (BioGRID) [PMID 31586073]; CXADR (BioGRID) [PMID 34079125]; DAPK1 (IntAct/BioGRID) [PMID 32707033]; DDX60L (BioGRID) [PMID 36736316]; DHRS12 (BioGRID) [PMID 36736316]; DTNA (BioGRID) [PMID 36736316]; DTNB (BioGRID) [PMID 36736316]; DVL2 (BioGRID) [PMID 36398662]; DYNLT1 (IntAct) [PMID 32296183]; FUCA1 (BioGRID) [PMID 36736316]; GARRE1 (BioGRID) [PMID 29395067]; GJA1 (BioGRID) [PMID 34079125].
MARK1 interacts with GJA5 (IntAct/BioGRID) [PMID 21988832]; GPSM3 (BioGRID) [PMID 33961781]; HECW2 (BioGRID) [PMID 24163370]; HSPA1A (HPRD) [PMID 16306228]; HSPA1B (HPRD) [PMID 16306228]; INCA1 (IntAct/BioGRID) [PMID 32296183]; KCNJ2 (IntAct) [PMID 32541000]; KRAS (IntAct/BioGRID) [PMID 30194290, 34079125]; LAMTOR1 (BioGRID) [PMID 34079125]; LATS1 (IntAct/DIP) [PMID 24362629]; LRRK2 (BioGRID) [PMID 25854701]; MAP2 (HPRD) [PMID 8631898]; MAP4 (HPRD) [PMID 8631898]; MAPT (IntAct/BioGRID/HPRD) [PMID 8631898, 9614189, 9771888, 10090741, 21985311, 23666762 and 1 more]; MARCKS (BioGRID) [PMID 34079125]; MARK2 (IntAct/BioGRID/HPRD) [PMID 16306228, 19615732]; MARK3 (HPRD) [PMID 16306228]; MARK4 (HPRD) [PMID 16306228]; MST1 (IntAct/DIP) [PMID 24362629]; MYC (BioGRID) [PMID 35013218]; NEK4 (IntAct/BioGRID) [PMID 25798074]; NPM1 (IntAct) [PMID 14968112]; NRAS (IntAct) [PMID 30194290]; PLEKHA4 (BioGRID) [PMID 31091453]; PNMA2 (BioGRID) [PMID 33961781].
MARK1 interacts with PPP1CC (BioGRID) [PMID 30344098]; PPP6R2 (BioGRID) [PMID 36736316]; PRKAA1 (BioGRID) [PMID 16306228]; RAB35 (BioGRID) [PMID 34079125]; RHOF (BioGRID) [PMID 31871319]; SCRIB (IntAct/DIP) [PMID 24362629]; SF3A2 (IntAct/BioGRID) [PMID 30021884]; SFN (IntAct/BioGRID) [PMID 15778465, 36736316]; SH3PXD2A (BioGRID) [PMID 36736316]; SNTB1 (BioGRID) [PMID 36736316]; SNTB2 (BioGRID) [PMID 36736316]; SOX2 (BioGRID) [PMID 34732716]; STIM1 (BioGRID) [PMID 36736316]; STK11 (IntAct/DIP/HPRD) [PMID 14976552, 24362629]; TAOK1 (HPRD) [PMID 14517247]; TCL1B (IntAct/BioGRID) [PMID 32296183]; TNIP2 (BioGRID) [PMID 27609421]; TOMM70 (IntAct) [PMID 32353859, 32511329, 33060197]; TPX2 (BioGRID) [PMID 36736316]; TRIM11 (BioGRID) [PMID 29581427]; UBE2O (BioGRID) [PMID 36273042]; USP21 (IntAct/BioGRID) [PMID 19615732, 22298430]; UTRN (BioGRID) [PMID 35271311, 36736316]; YAF2 (IntAct/BioGRID) [PMID 32296183]; YWHAB (IntAct/BioGRID) [PMID 24255178, 28514442, 33961781, 35271311, 36736316].
MARK1 interacts with YWHAE (IntAct/BioGRID/HPRD) [PMID 16306228, 35271311, 36736316]; YWHAG (IntAct/BioGRID) [PMID 17353931, 28514442, 33961781, 35271311, 36736316]; YWHAH (IntAct/BioGRID) [PMID 14676191, 28514442, 33961781, 36736316]; YWHAQ (IntAct/BioGRID) [PMID 28514442, 33961781, 36736316]; YWHAZ (IntAct/BioGRID/HPRD) [PMID 14676191, 16306228, 28514442, 33961781, 35271311, 36736316].